Transcription factor: JUNB (JunB proto-oncogene, AP-1 transcription factor subunit)
Species: Homo sapiens
Database: ChEA3 tissue library, prostate
Content: genes co-expressed with the factor in samples of this tissue

Co-expressed genes (300):
CSRNP1 FOS DUSP1 SOCS3 JUND ZFP36 GADD45B EGR1 FOSL2 NR4A1 JUN KLF4 CEBPD KLF2 BTG2 FOSB RHOB ATF3 TEAD3 ARID5A PER1 SRF HIC1 C11orf96 BHLHE40
EGR3 RASD1 PPP1R15A GTPBP1 MYO15B CH507-42P11.8 CRISPLD2 BCL3 TNS1 NR4A3 SLC12A4 CYTH1 ZFP36L2 CX3CL1 LTBP4 ADGRA2 A4GALT PER2 NR4A2 EMILIN1 IER2 PLEKHO2 COL27A1 ADAMTS4 PML
EVA1C MAFK MIDN PLEKHM1P1 PIM3 ZSCAN18 ZBTB4 STAT6 SNRNP70 SHC2 IL4R CRY2 LENG8 SAMD4B BOC SPEG SNX33 TEP1 AKNA FBLN1 PLIN4 PHLDB3 TAGLN PLEKHG2 JPH2
RGS12 CNN1 RBPMS SEMA4C ZNF516 EGR2 TRANK1 ADCY5 CSRP1 EXD3 ZHX2 BICRA DMWD KMT2B WHRN TNRC18 TUBGCP6 DTX2P1 DENND2B FOXF1 MTMR3 TRIB1 ADAM33 MLLT6 RP11-192H23.4
SLC27A1 FBXO32 SMTN CD93 ARHGEF17 PIP5K1C PTGIS LRP1 NFATC1 COL18A1 KANK1 SYMPK FURIN MEF2D CACNA1C CBX7 PHF1 CACNA1H GAK FGFR1 PNRC1 THSD4 CUX2 PRKD2 FHIP2B
MZF1 AUTS2 ZNF423 TNXB BBS5 NECTIN2 EBF4 DMPK MYO9B ITPKC IRF1 ZFP36L1 SNED1 CIITA MIDEAS KSR1 KIF13B NLRC5 PKD1 PNPLA7 FES COL14A1 ZNF331 SPRY1 PKD1P6
SLC8B1 TP53INP2 EPAS1 MAN2C1 ANO7 SVIL IRS1 ITGA5 DOCK6 MYOCD ITPRIP GSN ZC3H7B MYLK HDAC5 MAU2 MAPK8IP3 NDEL1 PPP1R12C HLA-E FOXP4 RARA PALLD STAT3 JPH4
MYH11 TRAPPC12 METTL21A RREB1 PNMA8B GALNT17 TMEM63A HDAC4 NLRP1 WNT5B C15orf40 SGSM2 FZD7 COL4A4 CIC SYNPO2 ACTG2 SLC22A20P ITPKB RP11-958N24.1 TNS2 INSR LARGE1 SELE DLGAP4
RASD2 IRS2 SIPA1L3 KLHL29 FLNA ZSWIM4 KMT2D TIMP3 ELN KANK2 CCN2 TYMP OSM NFKBID TTLL3 ACACB TSC22D2 MYO1F SDK2 MEIS3 SYNE1 TSHZ3 SLC38A9 CREB3L1 LCAT
KDM4B CICP14 SORBS3 GABBR1 HSPB8 CREBBP PPP1R12B GPRASP1 ARHGEF40 SLC25A25 TACC2 SATB1 COL16A1 FAM107A NUCB1 PDGFRB NCOR2 CYBC1 PLXNB2 CCDC9 CCN1 TOB2 MECP2 BCAM CYTH2
PARM1 SORBS1 GARRE1 ITIH5 COL15A1 RP11-5A19.5 IRAG1 SETD1B CGNL1 ITGA7 PDZRN3 PHLDB1 BCL2 NISCH FAM193B PIGL TRIM56 EVC KDM6B NCKAP5L PHF21B SLC2A3 RIN3 MAML2 SUSD6
KLF9 HMCN2 GAS1 COL4A3 PKD1P1 ZNF655 SETBP1 ICOSLG PLEKHM1 BICDL2 TCF7 IGFBP5 USP36 PCDH10 EZH1 EGLN2 TSPOAP1 NFKBIZ VEGFA DAAM2 SH3TC1 SHROOM4 SH3PXD2A SMG6 ROR2
